MP_ABNORMAL_SYNAPTIC_ACETYLCHOLINE_RELEASE
Mus musculus, MSigDB 2026.2.Mm, Mammalian Phenotype Ontology

aberrant release into synapses of the excitatory neurotransmitter found at neuromuscular junctions, autonomic ganglia, parasympathetic effector junctions, a subset of sympathetic effector junctions, and at many sites in the central nervous system

Exact source: MP:0004836

Members (6):
- Stxbp5l (syntaxin binding protein 5-like)
- Slc18a3 (solute carrier family 18 (vesicular monoamine), member 3)
- Col13a1 (collagen, type XIII, alpha 1)
- Slc17a8 (solute carrier family 17 (sodium-dependent inorganic phosphate cotransporter), member 8)
- Slc5a7 (solute carrier family 5 (choline transporter), member 7)
- Cacna1a (calcium channel, voltage-dependent, P/Q type, alpha 1A subunit)
